# complement component 2 deficiency

Organism: Homo sapiens
Source: DISEASES (Jensen lab), knowledge channel; confidence from 1 to 5

A complement deficiency that is characterized by recurrent bacterial infections, has material basis in autosomal recessive inheritance of mutation in the C2 gene.

Genes annotated directly (1):
- C2 (complement C2): confidence 5, MedlinePlus

Identifier: DOID:0060295
Synonyms: C2D; C2 DEFICIENCY
Parent terms: is a complement deficiency
